TG(18:3(6Z,9Z,12Z)/20:3n6/22:4(7Z,10Z,13Z,16Z))
Homo sapiens, Harmonizome dataset HMDB Metabolites of Enzymes

Link: http://www.hmdb.ca/metabolites/HMDB53102
Set type: metabolite
Association: protein-metabolite associations by manual literature curation
Measurement: association by literature curation

Genes (34):
- PLB1 (phospholipase B1)
- DGAT2 (diacylglycerol O-acyltransferase 2)
- APOB (apolipoprotein B)
- LIPE (lipase E, hormone sensitive type)
- MOGAT1 (monoacylglycerol O-acyltransferase 1)
- LIPF (lipase F, gastric type)
- MTTP (microsomal triglyceride transfer protein)
- APOA5 (apolipoprotein A5)
- SLC27A1 (solute carrier family 27 member 1)
- CPT1A (carnitine palmitoyltransferase 1A)
- CPT2 (carnitine palmitoyltransferase 2)
- PNLIPRP2 (pancreatic lipase related protein 2 (gene/pseudogene))
- MOGAT3 (monoacylglycerol O-acyltransferase 3)
- PNLIP (pancreatic lipase)
- APOA4 (apolipoprotein A4)
- PNPLA4 (patatin like domain 4, phospholipase and triacylglycerol lipase)
- PNPLA3 (patatin like domain 3, 1-acylglycerol-3-phosphate O-acyltransferase)
- MGLL (monoglyceride lipase)
- CEL (carboxyl ester lipase)
- CES1 (carboxylesterase 1)
- PNLIPRP1 (pancreatic lipase related protein 1)
- DGAT1 (diacylglycerol O-acyltransferase 1)
- APOE (apolipoprotein E)
- LPL (lipoprotein lipase)
- LIPC (lipase C, hepatic type)
- APOC3 (apolipoprotein C3)
- APOA1 (apolipoprotein A1)
- CPT1B (carnitine palmitoyltransferase 1B)
- LIPA (lipase A, lysosomal acid type)
- LIPG (lipase G, endothelial type)
- CD36 (CD36 molecule (CD36 blood group))
- CETP (cholesteryl ester transfer protein)
- P4HB (prolyl 4-hydroxylase subunit beta)
- MOGAT2 (monoacylglycerol O-acyltransferase 2)
